Gene list: shox
Organism: Homo sapiens
Source: Harmonizome dataset GeneRIF Biological Term Annotations
Set type: biological term
Association: gene-biological term associations from literature-supported statements describing functions of genes
Measurement: association by literature curation
short stature homeobox. This gene belongs to the paired homeobox family and is located in the pseudoautosomal region 1 (PAR1) of X and Y chromosomes. Defects in this gene are associated with idiopathic growth retardation and in the short stature phenotype of Turner syndrome patients. This gene is highly conserved across species from mammals to fish to flies. Alternatively spliced transcript variants encoding different isoforms have been noted for this gene. [provided by RefSeq, Jul 2008] (NCBI Entrez Gene Database, 6473)

Genes (9):
- ACAN (aggrecan)
- FGFR3 (fibroblast growth factor receptor 3)
- GH1 (growth hormone 1)
- HOXA9 (homeobox A9)
- IGF1 (insulin like growth factor 1)
- IGF1R (insulin like growth factor 1 receptor)
- NPPB (natriuretic peptide B)
- SHOX (SHOX homeobox)
- SHOX2 (SHOX homeobox 2)
